Organism: Homo sapiens
Source: Enrichr library Jensen COMPARTMENTS
Set type: proteins located in a subcellular compartment
Resource: http://compartments.jensenlab.org/

Genes (51):
- ACVR1B (activin A receptor type 1B)
- ACVR1C (activin A receptor type 1C)
- ACVR2A (activin A receptor type 2A)
- ACVR2B (activin A receptor type 2B)
- ARRB2 (arrestin beta 2)
- BMP2 (bone morphogenetic protein 2)
- BMP4 (bone morphogenetic protein 4)
- BMPR1A (bone morphogenetic protein receptor type 1A)
- CBX3 (chromobox 3)
- CCL4 (C-C motif chemokine ligand 4)
- CHRD (chordin)
- CRIPTO (cripto, EGF-CFC family member)
- CYP26B1 (cytochrome P450 family 26 subfamily B member 1)
- CYP7A1 (cytochrome P450 family 7 subfamily A member 1)
- DACT2 (dishevelled binding antagonist of beta catenin 2)
- DKK1 (dickkopf Wnt signaling pathway inhibitor 1)
- FGF10 (fibroblast growth factor 10)
- FGF9 (fibroblast growth factor 9)
- FOXH1 (forkhead box H1)
- FST (follistatin)
- GDF3 (growth differentiation factor 3)
- GLDN (gliomedin)
- GPC5 (glypican 5)
- HHEX (hematopoietically expressed homeobox)
- HK2 (hexokinase 2)
- LEFTY1 (left-right determination factor 1)
- LEFTY2 (left-right determination factor 2)
- LIF (LIF interleukin 6 family cytokine)
- MIXL1 (Mix paired-like homeobox)
- NAT9 (N-acetyltransferase 9)
- NODAL (nodal growth differentiation factor)
- NOG (noggin)
- NPTX1 (neuronal pentraxin 1)
- PAX6 (paired box 6)
- POU5F1 (POU class 5 homeobox 1)
- PTPRZ1 (protein tyrosine phosphatase receptor type Z1)
- RALA (RAS like proto-oncogene A)
- RAP2A (RAP2A, member of RAS oncogene family)
- SMAD2 (SMAD family member 2)
- SMAD3 (SMAD family member 3)
- SMAD4 (SMAD family member 4)
- SOX1 (SRY-box transcription factor 1)
- SOX17 (SRY-box transcription factor 17)
- SOX3 (SRY-box transcription factor 3)
- STRA8 (stimulated by retinoic acid 8)
- TAT (tyrosine aminotransferase)
- TGFBR1 (transforming growth factor beta receptor 1)
- TNR (tenascin R)
- TRIM33 (tripartite motif containing 33)
- VCAN (versican)
- ZIC1 (Zic family zinc finger 1)

Gene list: Nodal receptor complex
